Phenotype: increased phosphatidylinositol-4,5-bisphosphate level in plasma membrane
Species: Schizosaccharomyces pombe
Database: PomBase single-locus phenotype annotations
Description: A cell phenotype observed in the vegetative growth phase of the life cycle in which the amount of phosphatidylinositol-4,5-bisphosphate measured in the plasma membrane is higher than normal.
Identifier: FYPO:0006626
Synonyms: increased 1-phosphatidyl-1D-myo-inositol 4,5-bisphosphate level in plasma membrane; increased phosphatidylinositol-4,5-bisphosphate level in cell membrane; increased phosphatidylinositol-4,5-bisphosphate level in plasma membrane during vegetative growth; increased plasma membrane phosphatidylinositol-4,5-bisphosphate level; increased plasma membrane PI(4,5)P2 level
Parent terms: is a increased cellular phosphoinositide level; is a abnormal plasma membrane during vegetative growth

Genes whose perturbation gives this phenotype (3):
- stt4 (1-phosphatidylinositol 4-kinase Stt4): stt4+ (wild_type, Ectopic, microscopy) PMID:39540318
- its3 (1-phosphatidylinositol-4-phosphate 5-kinase): its3+ (wild_type, Ectopic, microscopy) PMID:39540318; its3-1 (amino_acid_mutation, Not assayed or wild type, cell growth assay) PMID:10950958
- inp53 (inositol polyphosphate phosphatase): inp53delta (deletion, microscopy) PMID:29975157
